# cortical antihem

Organism: Mus musculus
Source: Alliance of Genome Resources curated wild-type expression
Aspect: anatomical structure

Genes expressed here (13):
- Brinp2 (bone morphogenic protein/retinoic acid inducible neural-specific 2): (TS22, RNA in situ) PMID:34321999
- Dbx1 (developing brain homeobox 1): (TS20, RNA in situ) PMID:22923088; (TS20, RNA in situ) PMID:24262147
- Fgf7 (fibroblast growth factor 7): (TS21, RNA in situ) PMID:12878679
- Nrg1 (neuregulin 1): (TS20, RNA in situ) PMID:12878679; (TS22, RNA in situ) PMID:12878679; 1 more
- Nrg3 (neuregulin 3): (TS20, RNA in situ) PMID:12878679
- Nwd1 (NACHT and WD repeat domain containing 1): (TS22, RNA in situ) PMID:34321999
- Pax6 (paired box 6): (TS20, RNA in situ) PMID:24262147
- Pmp22 (peripheral myelin protein 22): (TS22, RNA in situ) PMID:34321999
- Sel1l3 (sel-1 suppressor of lin-12-like 3 (C. elegans)): (TS22, RNA in situ) PMID:34321999
- Sfrp2 (secreted frizzled-related protein 2): (TS22, RNA in situ) PMID:34321999; (TS20, RNA in situ) PMID:12878679; 1 more
- Slc14a1 (solute carrier family 14 (urea transporter), member 1): (TS22, RNA in situ) PMID:34321999
- Tgfa (transforming growth factor alpha): (TS22, RNA in situ) PMID:12878679; (TS26, RNA in situ) PMID:12878679; 2 more
- Vxn (vexin): (TS22, RNA in situ) PMID:34321999

Identifier: EMAPA:38239
Parent terms: part of telencephalon
